Transmembrane transport: nucleotide gated channel
Caenorhabditis elegans, WormCat

Genes (8):
che-6, cng-1, cng-2, cng-3, pst-2, tax-2, tax-4, ugtp-1
